Compound: PD179466
Species: Homo sapiens
Database: Probes & Drugs

Targets (4):
- OPRK1 (opioid receptor kappa 1): cellular pActivity 5.38
- OPRD1 (opioid receptor delta 1): cellular pActivity 5.36
- OPRM1 (opioid receptor mu 1): cellular pActivity 6.01
- OPRL1 (opioid related nociceptin receptor 1): cellular pActivity 7.07
